# central plaque of mitotic spindle pole body

Organism: Saccharomyces cerevisiae S288C
Source: Gene Ontology annotations
Aspect: cellular component
Evidence codes: IDA direct assay

One of three laminate structures that form the mitotic spindle pole body; the inner plaque is on the nuclear face of the spindle pole body.

Genes annotated directly (1):
- SPC29 (Spc29p): is active in, IDA PMID:10339566

Identifier: GO:0061493
Parent terms: is a central plaque of spindle pole body; part of mitotic spindle pole body
